# erythrocyte differentiation (GO:0030218)

Organism: Mus musculus
Source: miEAA, GO Annotations indirect mature

microRNAs (133):
mmu-miR-106b-5p, mmu-miR-10a-5p, mmu-miR-10b-5p, mmu-miR-1187, mmu-miR-1192, mmu-miR-1195, mmu-miR-1198-5p, mmu-miR-122-5p, mmu-miR-124-3p, mmu-miR-126a-3p, mmu-miR-126a-5p, mmu-miR-129-5p, mmu-miR-135a-2-3p, mmu-miR-135a-5p, mmu-miR-136-5p, mmu-miR-148a-3p, mmu-miR-149-5p, mmu-miR-150-5p, mmu-miR-155-5p, mmu-miR-15a-5p, mmu-miR-17-5p, mmu-miR-181a-5p, mmu-miR-181b-5p, mmu-miR-182-5p, mmu-miR-185-5p,
mmu-miR-1892, mmu-miR-1894-5p, mmu-miR-1895, mmu-miR-1897-5p, mmu-miR-190a-5p, mmu-miR-193b-3p, mmu-miR-1971, mmu-miR-1981-5p, mmu-miR-1a-3p, mmu-miR-206-3p, mmu-miR-208a-3p, mmu-miR-208a-5p, mmu-miR-208b-3p, mmu-miR-20a-5p, mmu-miR-211-5p, mmu-miR-219a-5p, mmu-miR-221-3p, mmu-miR-222-3p, mmu-miR-223-3p, mmu-miR-23a-3p, mmu-miR-23b-3p, mmu-miR-24-2-5p, mmu-miR-24-3p, mmu-miR-26a-5p, mmu-miR-27a-3p,
mmu-miR-27b-3p, mmu-miR-290a-5p, mmu-miR-292a-5p, mmu-miR-297a-5p, mmu-miR-297b-3p, mmu-miR-3064-5p, mmu-miR-3065-5p, mmu-miR-3082-5p, mmu-miR-3084-3p, mmu-miR-3085-3p, mmu-miR-3087-3p, mmu-miR-3089-5p, mmu-miR-3095-5p, mmu-miR-3097-3p, mmu-miR-30e-5p, mmu-miR-31-5p, mmu-miR-3110-5p, mmu-miR-329-3p, mmu-miR-339-5p, mmu-miR-340-5p, mmu-miR-344d-3p, mmu-miR-344e-3p, mmu-miR-344f-3p, mmu-miR-3470b, mmu-miR-3473a,
mmu-miR-3473d, mmu-miR-34b-5p, mmu-miR-34c-5p, mmu-miR-362-3p, mmu-miR-362-5p, mmu-miR-375-3p, mmu-miR-410-3p, mmu-miR-466a-3p, mmu-miR-466a-5p, mmu-miR-466d-3p, mmu-miR-466d-5p, mmu-miR-466e-3p, mmu-miR-466e-5p, mmu-miR-466f-3p, mmu-miR-466h-5p, mmu-miR-466i-3p, mmu-miR-466i-5p, mmu-miR-466j, mmu-miR-466k, mmu-miR-466l-3p, mmu-miR-466l-5p, mmu-miR-466m-5p, mmu-miR-466n-3p, mmu-miR-466n-5p, mmu-miR-466p-5p,
mmu-miR-466q, mmu-miR-467f, mmu-miR-467g, mmu-miR-495-3p, mmu-miR-499-5p, mmu-miR-503-5p, mmu-miR-509-5p, mmu-miR-5101, mmu-miR-511-3p, mmu-miR-5120, mmu-miR-5125, mmu-miR-5130, mmu-miR-5133, mmu-miR-5135, mmu-miR-539-5p, mmu-miR-541-5p, mmu-miR-544-5p, mmu-miR-654-3p, mmu-miR-665-3p, mmu-miR-669b-5p, mmu-miR-669f-3p, mmu-miR-669m-3p, mmu-miR-669m-5p, mmu-miR-674-5p, mmu-miR-703,
mmu-miR-706, mmu-miR-717, mmu-miR-741-3p, mmu-miR-758-3p, mmu-miR-804, mmu-miR-882, mmu-miR-9-5p, mmu-miR-96-5p
